GO term: tricuspid valve formation
Species: Canis lupus familiaris
Database: Gene Ontology annotations
Description: The developmental process pertaining to the initial formation of the tricuspid valve from unspecified parts. This process begins with the specific processes that contribute to the appearance of the discrete structure and ends when the structural rudiment is recognizable.
Identifier: GO:0003195
Parent terms: is a atrioventricular valve formation; part of tricuspid valve morphogenesis
Aspect: biological process
Evidence codes: IEA electronic annotation

Genes annotated directly (1):
- ZFPM1 (zinc finger protein, FOG family member 1): involved in, IEA
